Organism: Caenorhabditis elegans
Source: WormEnrichr library Phenotypes WormBase 2018
Set type: genes associated with a phenotype

Genes (12):
- 21ur-15611 (ncRNA)
- 21ur-8828 (ncRNA)
- acs-20 (long-chain-fatty-acid--CoA ligase)
- acs-22 (Very long-chain fatty acid transport protein;long-chain-fatty-acid--CoA ligase)
- cuti-1 (Protein cuti-1)
- glf-1 (Amine oxidase domain-containing protein)
- grh-1 (GRHL1/CP2 C-terminal domain-containing protein;Grainyhead-like protein 1 homolog;Grh/CP2 DB domain-containing protein)
- mlt-10 (Molting protein mlt-10)
- sec-23 (Protein transport protein SEC23)
- tni-1 (Troponin I 1)
- tni-3 (Troponin I 3)
- unc-27 (Troponin I 2)

Set: cuticle integrity variant WBPhenotype:0001211
